immunodeficiency 16
Homo sapiens, Alliance of Genome Resources disease annotations

A combined T cell and B cell immunodeficiency characterized by classic Kaposi sarcoma of childhood, poor T-cell recall immune responses, and decrease in the proportion of circulating memory B cells that has material basis in homozygous or compound heterozygous mutation in the TNFRSF4 gene on chromosome 1p36.33.

Identifier: DOID:0111935
Synonyms: combined immunodeficiency due to OX40 deficiency; combined immunodeficiency with childhood-onset Kaposi sarcoma; combined immunodeficiency with impaired immunity to HHV-8; combined immunodeficiency with impaired immunity to human herpes virus 8; IMD16; OX40 deficiency
Parent terms: is a autosomal recessive disease; is a combined T cell and B cell immunodeficiency
Evidence codes: IAGP association of genotype and phenotype

Associated genes (1):
- TNFRSF4 (TNF receptor superfamily member 4): implicated, IAGP
